Organism: Homo sapiens
Source: Enrichr library Rare Diseases AutoRIF ARCHS4 Predictions
Set type: genes associated with a disease
Resource: https://amp.pharm.mssm.edu/geneshot/

Genes (200):
AAMP, ADISSP, ADRM1, AFG3L2, AHCY, AK2, ALDOA, ALYREF, APEH, APRT, ARMC6, ATAD3A, ATP5F1B, ATP5MC1, AUP1, AURKAIP1, BCAP31, C1QBP, CCDC124, CCDC137, CCDC47, CCDC86, CCT3, CCT4, CCT5,
CCT6A, CCT7, CDC20, CDC37, CDC45, CHCHD2, CLUH, COASY, CS, CYC1, DDX39A, DDX54, DDX56, DHX37, DNAJC11, E2F1, EBNA1BP2, ECHS1, EIF3B, EIF3C, EIF3G, EIF3I, EIF3K, EIF4G1, EIF4H,
EIF5A, EIF6, ELAC2, ESRRA, ETF1, ETFA, FARSA, FASTKD4, FBL, FEN1, FH, FKBP4, FTSJ3, GADD45GIP1, GEMIN4, GET3, GOT2, GPATCH4, GPS1, GRWD1, HDGF, HNRNPAB, HNRNPF, HSD17B10, HSPA9,
IARS2, ICMT, IFRD2, IMP4, IMPDH2, IPO4, IRAK1, ISOC2, KARS1, LMAN2, LONP1, LRRC59, LSM4, MCM2, MCM3, MCM4, MCM5, MCM7, MDH2, MIF, MRPL12, MRPL24, MRPL28, MRPL37, MRPL38,
MRPL4, MRPL41, MRPS2, MRPS34, MRTO4, MTHFD1, MYBBP1A, MYBL2, NAA10, NAXE, NDUFV1, NME2, NOC2L, NOLC1, NOP14, NOP2, NPM3, NSUN2, NUDC, PA2G4, PDHA1, PES1, PGAM1, PGAM5, PHB1,
PHB2, POLD2, POLDIP2, POLR2E, POLRMT, PPAN, PPIA, PPIF, PPM1G, PPP1R14B, PPP4C, PRDX1, PRELID1, PRMT1, PRMT5, PRPF19, PSMA7, PSMC3, PSMD8, PTBP1, PTGES2, PUF60, RANBP1, RBM42, RCC1,
RPL29, RPL8, RPN1, RPS19BP1, RPS5, RPUSD1, RRP7A, RRP9, RRS1, RUVBL2, SDHB, SEC13, SGTA, SHMT2, SLC25A10, SLC25A11, SLC25A5, SMARCD2, SNRPA, SNRPB, SPR, SRM, SSNA1, SSRP1, STIP1,
STOML2, STUB1, SYNGR2, TFDP1, THOP1, TK1, TMEM201, TOMM40, TRAP1, TRMT1, TRMT61A, TTLL12, TUFM, U2AF2, UQCRC1, UQCRFS1, VARS1, VCP, VDAC1, WDR18, WDR4, WDR5, WDR77, XRCC6, ZMYND19

Set: Fatal infantile encephalomyopathy
